# larval VO2 motor neuron

Organism: Drosophila melanogaster
Source: FlyBase phenotype annotations (phenotypic class, or the anatomical structure affected)

A motor neuron that develops from neuroblast NB3-1 and whose large cell body is located between the anterior and posterior commissures at the dorsal surface of the CNS (Schmid et al., 1999). It innervates the ventral oblique muscle 2 (muscle 14) in abdominal segments (Zarin et al., 2019).

Genes whose perturbation gives this phenotype (9):
- Ptp52F (Protein tyrosine phosphatase 52F): Ptp52F<18.3> PMID:11684671
- Tl (Toll): Tl<r2> (heat sensitive) PMID:7750635; Tl<r1> (heat sensitive) PMID:7750635
- numb (numb): numb<1> PMID:8426233
- Con (Connectin): Con<Tl.6.5LR> PMID:7917289
- beta-Spec (beta Spectrin): β-Spec<unspecified> PMID:9895324
- gui (guillotined): gui<1> PMID:7646885
- nub (nubbin): nub<hs.P> PMID:7623801
- shot (short stop): shot<2> PMID:7646885
- mid (midline): mid<1> PMID:19451216

Further genes annotated to more specific terms (2):
- Sema2a (Semaphorin 2a)
- side (sidestep)

Identifier: FBbt:00001452
Synonyms: MN-VO2; MN14-Ib; RP1 motor neuron; RP1 neuron
Parent terms: is a RP neuron; is a lineage NB3-1 primary motor neuron; is a type Ib motor neuron; is a larval internal muscle motor neuron
Child terms with annotated genes: larval A1-7-innervating VO2 motor neuron (2)
